Disease: parapsoriasis
Species: Homo sapiens
Database: Rat Genome Database disease ontology annotations
Description: The term applied to a group of relatively uncommon inflammatory, maculopapular, scaly eruptions of unknown etiology and resistant to conventional treatment. Eruptions are both psoriatic and lichenoid in appearance, but the diseases are distinct from psoriasis, lichen planus, or other recognized dermatoses. Proposed nomenclature divides parapsoriasis into two distinct subgroups, PITYRIASIS LICHENOIDES and parapsoriasis en plaques (small- and large-plaque parapsoriasis).
Identifier: DOID:9088
Synonyms: digitate dermatoses; Digitate Dermatosis; Maculopapular Erythroderma; Maculopapular Erythrodermas; Parakeratosis Variegata; Parapsoriases
Parent terms: is a psoriasis; is a Papulosquamous Skin Diseases
Evidence codes: EXP inferred from experiment

Genes annotated directly (2):
- HLA-A (major histocompatibility complex, class I, A): EXP from CTD PMID:16538176
- HLA-E (major histocompatibility complex, class I, E): EXP from CTD PMID:16538176
